Organism: Mus musculus
Source: miEAA, miRTarBase mature

microRNAs (4):
mmu-miR-1195, mmu-miR-3089-5p, mmu-miR-5135, mmu-miR-804

microRNA set: Scd4
